microRNA set: ErbB-3 class receptor binding
Species: Homo sapiens
Database: miEAA, miRPathDB GO Molecular function mature

microRNAs (1):
hsa-miR-21-5p
